# HCC202

Organism: Homo sapiens
Source: Harmonizome dataset Heiser et al., PNAS, 2011 Cell Line Gene Expression Profiles
Set type: cell line
Association: gene-cell line associations by differential expression of gene across cell lines
Measurement: gene expression by microarray

disease: primary ductal carcinoma (Cell Line Ontology, CLO_0003649)

High expression (1889):
ZNF416, RIBC1, TSPYL2, PHF8, TP53I13, SLC6A16, TFIP11, SMC1A, FOXR2, HUWE1, IFT20, SLC25A17, PPP4C, MTMR1, PIWIL2, VN1R1, HPS4, HSD17B10, PIH1D1, ZNF573, XPNPEP3, ZNF613, ACTA1, AP1B1, YIPF1,
EPN1, SSX5, GIT1, ZNF875, GNL3L, CD2BP2, IQSEC2, SSX3, KRABD5, ORAI3, ZNF550, ZNF530, CRYBA1, ZNF256, ZNF547, NSMCE1, TUFM, ZNF419, RRAS, ZNF577, FAM120C, TRIM4, FLOT2, FUZ, ZNF773,
PATJ, TNFAIP1, TSR2, CPD, ZNF540, TM2D1, NME1, ZNF571, PLA2G4C, BCKDK, DEFB114, NOS3, CARD8, AGPAT3, MTM1, NLK, C1QA, RUNDC3B, DNASE2B, TUBB1, ZNF616, MS4A7, ZNF284, INE1, CD37,
PRRG2, ZNF490, ZNF580, RPS19BP1, STX4, ZMAT5, ZNF646, SSX9P, MOSPD3, ZNF45, ZFP30, ZNF607, SCAF1, CHMP2A, PRR14, NDUFV3, RNF213, DQX1, CLN3, RFX3, ZNF570, STAG3, ZNF649, NUDT1, TMEM127,
YIF1B, ZNF83, NOSIP, WNT9A, FAM8A1, ABHD11, MMUT, SVOPL, ZNF230, TACR2, ZNF610, FBXL18, ZNF17, KCTD13, ZNF772, MUC15, ZNF586, ZNF548, TRAM1L1, PSENEN, DNAL4, ZDHHC16, AP2A1, PRDM15, TMEM185A,
ZNF524, ATXN2L, ELOF1, ZNF460, CIAO1, SH2B1, GTF3C1, GRIN2C, ZNF551, EME1, CASP6, GAS2L1, NIPSNAP1, PLA2G12B, ZNF134, RNF40, ZNF513, OR52B6, TEAD2, PDGFB, KATNIP, ZNF221, IQCE, HEATR5B, ASCC2,
CBX7, ZNF543, CYSLTR1, ZNF776, DKKL1, SBK1, OR10H2, ADORA2A, VRK3, ZNF569, SDC1, EPN3, KCNMB4, TMEM143, TAOK1, TAF10, XYLT2, TEX28P1, MPV17, NOD1, NBEA, NFATC2IP, PTH, SAMD14, PFDN6,
ZNF32, ZNF99, GMPR2, SPINT2, TRAF4, ZNF44, ZNF473, SCRN1, ZNF787, ZNF665, SNX22, ZNF790, ZNF223, SSH2, ZNF444, ANKRD13B, NKD2, ADCY2, SLC25A44, OLFML1, RUBCN, TNRC6B, HIP1, ZMYND15, SSX8P,
FBXW9, SDC4P, OR51A2, U2AF1L4, ZNF747, AR, ZNF417, SSX2, NME2P1, GAGE12C, SSX1, MUC6, OSTN, HOXB13, TYRP1, ATP2A1, CDC20B, FOXP2, CARS1, GAGE10, GAGE1, DEGS1, DIABLO, CCDC40, PCDHA8,
GTPBP1, SSX7, TAOK2, ZNF583, ZNF304, ALAD, ZNF227, MOS, ZNF418, TTC6, OR10A7, LENG9, ZNF749, SIPA1L3, TLE1, PRSS8, FAM78A, ZCWPW1, DHRS13, TOMM22, COMMD5, ITGAM, INSL3, WBP1, DRC9,
TIPE2, RSAD1, SPATA20, KCNK18, AP4M1, AGT, ZNF3, PDK2, CALCOCO2, LRRC23, ANKS1A, CSRP2, CLUL1, SAP30, GOLGA3, PHF12, SNRPD3, SOCS7, CBY1, PCDHB6, SLC9A7, NARF, ZNF446, HSD17B8, OR10A2,
TAS2R7, TNS2, CCDC38, OR8D1, ERAL1, PCDHB16, SLURP1, ZNF480, DEDD, POP5, MBD6, S100A1, SMC1B, SGSM3, COMMD3, POFUT2, FBXO24, MAPK3, ZNF527, COL9A2, SSX6P, DLX2, TAS2R4, ZNF615, ADAMTS20,
ZNF793, USP49, PYDC1, SLC8A3, VPS33A, ZFP28, LIN7B, B3GNT4, ZFP14, EPHX1, SLC35B1, ALKBH4, OR1A2, MRPL24, MUM1, GAD2, AKT1S1, ZKSCAN1, GPS1, YPEL3, OR52B4, HS6ST3, PRKAG1, ASCC3, DNMT3A,
UBE2Z, DNHD1, KCNN2, CDIPT, FBXL19, IRAK4, CACNB3, UMODL1, NUDT8, SLC26A11, CLCNKA, SLC35F1, YIPF3, POLDIP2, SPATA17, CCDC121, MRPL45, NAT14, ZNF329, ZNF784, SAMD11, SLC27A5, ZNF791, ZNF232, FAM89B,
SEMA4A, ATP6V0E2, ULK2, ABCD1, CNTNAP2, ZNF239, RAD23A, PIK3R4, SOX11, ITLN1, VPS37D, PFKL, SLC14A1, SPAG9, MESP2, PCDHB7, CFAP92, ZNF8, SPANXN3, CPXCR1, SLC17A6, THTPA, TSNAXIP1, CHFR, KCNA4,
ZNF461, RCVRN, KIAA0319L, ZNF680, ZNF432, UNC119, ZNF497, CDR2L, NAT9, SPATA19, ZNF785, LAT2, SEMA6C, BRWD3, ZNF485, WWP2, HIVEP1, STX19, MLLT6, APH1A, OR11H6, CCDC24, SCUBE3, ORAI2, GAGE13,
POU2F1, TMEM138, ZNF350, SLC5A12, STAC3, HIRIP3, ZNF584, ZBTB45, DNAH8, FAM9C, HIPK2, SLC5A6, SPAG5, MICALL2, THOC5, SMUG1, FAIM2, RNF39, ZNF324, KDELR1, CAMTA2, PCDHB2, DPF1, TBX6, CXCR6,
HEMGN, TMUB1, SIX6, PRR12, PIGS, SERINC2, LMLN, F7, H2BC5, REM2, ZNF763, NCOR2, MRPL27, EP400, LIN37, CD160, ZNF766, LRRC26, ZNF222, PPP1R9B, LGALS12, ZSCAN22, PRNT, UBQLN2, ZNF234,
PDLIM3, ZNF57, TMED6, ZNF514, EXOC7, NCOA1, ASPSCR1, ZNF26, MORN2, PTOV1, NIT1, TIGD3, TBC1D3P2, GIMAP4, PCDHB1, RTL1, TMEM60, RABEP2, ACTL7B, ZNF701, PCDHB13, SH3YL1, SLCO2A1, BFSP1, LRP10,
NR1H2, MRTFA, ZNF155, GALP, RENBP, ZNF470, HSPB2, DPYS, SUDS3, OR6C75, STRA13, LCT, ANKRD40, TMEM97, OSBPL5, NDUFB7, IGSF5, GFAP, BIRC6, REST, OR10P1, CYP4F8, OTOP1, CASP2, HIP1R,
PPY, IGLV3-25, PCDHB12, PCDHGA1, SYNGR4, NUFIP2, EPB41, CTF1, CCDC87, TBC1D3, PCDHGA2, FAM131A, NRBP2, SNF8, VASH2, ZNF678, PIP5KL1, ZNF669, LMTK3, TBC1D16, ABCA4, ARL13A, BEST1, AK1, ZC3H10,
PCDHB11, PLEKHA6, CYP4Z1, ZNF491, FBRS, SYNGR1, NANOS1, PLXNA3, DNAJB7, GDI1, IL17F, TPD52L3, ZSCAN21, FN3K, ATP6V1F, MCM3AP, TBX10, AGBL2, ISLR2, TNPO2, DYNLRB2, PRKCSH, PARP2, ANKRD16, FAM117A,
CORO1A, EPN2, FBXO40, UCN3, SCAMP3, DDX17, ZBTB32, TLR8, TDRD5, GCC1, PCDHB10, ZNF534, SLC38A12, CCDC106, CAPNS1, IGKV4-1, IL31, EXOC4, RAB19, PRRT2, OR7G2, SPO11, OR13C2, OR5K3, CDX4,
ATP5MC1, ATP8A2, IL4I1, GRP, SNX27, AVIL, TBC1D3C, TTC9, REM1, ZNF420, PHYH, ZNF805, LIG1, UPF2, NFAM1, TSGA10, DYNC2LI1, DYDC1, PMS2, LRRC59, UBE2D4, REN, PIGM, APOBEC3A, MXRA5,
NPC1L1, OR4E2, ZNF2, TMEM106A, IQGAP3, RGL2, RUSC1, UBE2G2, ZNHIT1, RAG2, TFAP2B, CRYGC, PIP, AMELY, OR51B4, VPS41, DKK4, GPD1, PNKP, ADAT1, USP20, LILRA5, ASGR1, CCDC126, OR1L6,
SLC30A6, DENND11, TIMM10, KLHDC3, OR51B5, FGD5, HBE1, KRT25, PCGF2, ZDHHC15, NFIB, VPS45, SYCE2, SEMG2, PIP4K2B, NOX1, HTR2C, SEC61A2, EHMT1, AP3S2, TBC1D3B, TFR2, FBXO15, PLEKHA8, ZNF229,
ZNF664, IKZF4, SPAG1, RPAIN, TRIP6, ZNF217, OR6C68, CYB561, GGT2P, TAS2R42, EIF2B1, EIF2AK1, CFAP70, FAM135B, LRFN3, SIT1, PPP2R5B, ZNF358, NUDT17, ZNF225, SLAMF8, KIAA1328, SMPD1, GRIN3A, GGT1,
CFAP53, SIGLEC15, RBM43, ZNF517, BICRA, PLEKHA4, ZNF320, SAMD10, ZNF653, CD163, ACRBP, PLEKHH2, SH3BP5L, CLDN3, ADPRHL1, PLEKHO1, HAMP, PAFAH2, NCBP2, C1QL2, IFNK, SIRT3, ZSWIM4, ABCC3, RIT1,
OR7C2, MYF5, USF1, MMAA, TMEM120A, MARCHF2, CDK5, WDR87, MED25, KCNK16, TCF7L1, LRRCC1, AGTR2, PKD2L1, GPC2, ZBTB37, RAB3D, KCNC3, ZNF347, ADGRG4, PSEN2, DENND4C, CCL8, VHLL, ESRRG,
PPP1R9A, CLEC10A, SUFU, TBC1D10B, PGAM2, CD27, BMP15, BMX, FUT7, ZNF552, HAS1, OAZ3, DIRC1, GDPD4, BMI1, ZNF433, NUDT13, REEP6, KRT2, MCF2L, IFNB1, HOXB6, ZNF581, TOB1, MFSD11,
EXOC1, LRRC46, ZFAND3, TLE5, MED19, TRPT1, TPST2, SPANXN5, UBE2M, IDI2, LYPLA2, ZNF71, PPOX, AMIGO1, IL11RA, UBL4A, ATP6V0B, CYP2U1, PCDHA7, H1-6, DIP2A, PXMP2, IGLV2-18, DCXR, TRIM46,
SANBR, ZNF107, NLRP9, DMPK, EFNA3, OR4D5, KCNE2, HTR1F, OR52I2, MUC19, SAP130, CHCHD5, ALDOB, ZNF160, MYF6, MYO1F, MCHR1, TMEM147, PRPF18, KHDRBS2, CD300LF, CLC, MIF4GD, MEA1, PPM1L,
GUCY2F, MLXIP, LILRB1, ZNF341, MPND, SPOP, TAFAZZIN, APOH, KMT5C, SLC17A8, TFDP3, ELOA2, ADRA1A, MGAT4C, CALML5, ZNF415, LRRC19, PGAM5, PYGO2, XPNPEP2, TBC1D17, TOMM40L, ZNF226, SURF1, MYO18A,
SSX4, C8A, ZNF781, SSR2, OR1M1, ZNF567, NUCB1, WWC2, ZNF235, MAP4K2, KLHDC9, MECP2, TAX1BP1, OR4F6, TEKT5, PDE6G, CPSF3, NTN1, NOX4, TAS2R60, WDR37, CCNO, NDUFB6, S100A16, SOCS1,
APEX2, IQCC, PTGER1, ZNF585A, ADSS1, ITGAX, OR4F15, CRAT, B4GALT3, E2F5, FBXL20, CHST12, SPTBN2, HOXB5, ABHD4, CDC42SE1, RBP5, ZNF345, KRABD2, BCAP31, RIGI, RNF32, GYS1, GLRA2, DNALI1,
RPA3, DLG3, COPS6, ZNF250, ZNF764, ZSCAN16, PMS2P2, ZNF260, MLLT3, HOXC12, PLPP2, BUD31, ZNF585B, MAZ, CYP11B2, CYP1A2, NDUFS2, MED1, KCNA7, ACMSD, ZNF28, DPEP3, NODAL, ZFYVE1, ALLC,
SLC22A12, PTPN18, STAT2, SEPHS2, EPHA6, CST9L, OR51E2, AMELX, NUB1, SPNS2, EPOR, DNASE2, ZDHHC23, U2AF1, SLC7A6, SYCP3, RASD2, GDF9, ZNF510, HSD17B3, WASL, LRRN1, SNIP1, PCP4, TRIM24,
RAB7A, TTYH3, CETN2, ZNF563, CYBB, MYL6B, HBG1, LAGE3, OR7A17, CAMKK2, CBLL1, IL26, VWA2, ACSM1, MRPL43, OPHN1, ETFB, P2RX2, CNTN3, TMC3, ZNF529, POMT1, PNMT, TM7SF2, ZNF233,
SPZ1, GUCY1B2, PRM1, PEX1, NCR1, STMN4, OR51B6, DPM2, HPS3, CBR3, SPRYD4, OR51I1, TCTN2, IQUB, TCEAL5, OR6C74, ZNF124, TSG101, MESP1, MRM2, DNAJC1, XPO6, CCDC28B, ICA1, PAGE1,
TRIM40, ID2, BCDIN3D, GLRB, ZNF600, LSG1, DHTKD1, ZNF443, SLC44A4, ACY3, PSME1, CTRC, EPHA1, SPAG4, IGHA2, ACTC1, ANGPTL3, TSPAN31, BTBD9, FLT3LG, SUOX, KIN, ZNF394, CABP5, METTL2B,
COG8, GAL3ST3, GSTCD, CPNE7, CREB3L3, ZNF554, SLC10A5, TRIM54, TRRAP, OR10AD1, CBLN4, FABP6, SLC5A10, ZNF169, USP21, OR4F17, RPS5, ZNF283, PBLD, ZNF705A, TGIF2LX, SLC26A7, CST8, WDR5B, ZNF441,
ZNF689, TTC17, PSTPIP1, SMARCA2, SDSL, RAB24, CARTPT, ZNF133, HS3ST4, EDEM3, FRMD7, CST6, B3GNT8, TRIM64, NUDCD3, NFIC, HOXB1, IRF3, PRAP1, DOCK4, SLC19A1, IGSF3, WDR53, LRRTM2, GALC,
CYP11B1, ARL6IP4, UCK1, MYOZ3, H1-7, KCNK9, NPNT, SPNS1, PTCD1, MDGA2, PLAA, TINF2, RFC2, EPHB4, FOXI2, GDPD1, PRKACB, SERPINB12, ITIH2, PCDH11X, VCF1, KLHL25, AADAT, PPEF1, HES1,
ZNF679, NCDN, HIF1AN, CRYZ, MAPK7, HIC1, IL12A, WDTC1, ZCCHC12, WDR26, SATB1, OR1G1, LRRC27, TRIM56, OR4N2, OMA1, RFNG, SNTA1, HOXB4, SGF29, PCDH15, ANGPT2, NOL10, TMCO1, ZNF157,
PLA2G4F, SDF2, BCL2A1, CNOT12, RNASE10, UBE2L6, MFN1, ZMIZ2, ORMDL2, ZDHHC13, SYNGR2, OR8D4, TMEM134, CBX4, YKT6, KLF8, PRKAB1, PFKFB1, VPS37C, DTNA, TTC29, BCL2L12, ATXN3L, FXYD1, LRRC43,
CD33, RUVBL2, SLC39A4, SSNA1, OR5M8, PIK3C2B, OR3A2, RND1, CNGA1, TUFT1, ZC3HAV1L, GSG1L, TMEM63B, YPEL5, CD80, PRSS36, ENPEP, SLC18A2, KRABD3, RBBP9, GAS2L2, LRCH4, HEXIM2, FTSJ3, SGSH,
DLX1, FBXW10, FRAT2, APBB1, PSMB3, MCUB, CFAP251, TAPT1, SEC24C, MS4A1, DLG2, SUSD2, SENP5, SLC39A11, LILRA2, TESK2, ACHE, HOXC11, TAS2R5, FOXJ1, ZBP1, CDH24, CCDC62, RFX1, TAAR8,
OR52N2, PNPLA7, H2BC8, LTBP1, CCL13, CTNNA3, ICOSLG, CDC34, DHRS1, GAA, ALDOA, LILRB5, ZNF175, GDF2, SLITRK5, ENTPD7, CADPS2, BPY2, OR10J5, MRO, SLC37A3, KBTBD3, CLEC4C, YIPF4, KIF9,
ZNF84, GRIN1, ZNF800, SGPL1, MFAP4, PCDH11Y, SPACA1, BDH2, RAPGEF5, GRINA, FAM20A, OGFOD2, SYT7, SIRPD, MAB21L1, GP9, IVNS1ABP, RHBDD3, GGPS1, PARP12, FGF4, PLAC8L1, SULT2B1, DBNDD1, LDB1,
NDUFA3, RNF168, ZNF140, CD300LG, ERGIC1, PLPP6, SPATA8, PTPN5, CABP2, GPHB5, CACNG7, HERPUD2, TMPRSS2, ZSCAN2, BAD, RAPSN, SLC12A9, PIGX, OR6B1, TPSD1, LASP1, EFNA1, PEX19, RNMT, MNX1,
RPH3A, NR2F2, HMGB3, CCL21, TBX22, XKR9, PDAP1, PSME4, DPM3, SIGLEC11, VEGFB, FANCF, NINJ1, GPR150, OR51A4, VSIG4, HSD3B7, PCDHB3, PLCH1, PURB, TMEM81, POLD1, PDXK, NFIA, MUSTN1,
PAQR4, GRM7, ZNF709, NFE2, STX3, NLGN3, DEFB118, PHOX2A, CCDC110, PEX11B, ITPR1, COX15, ADPRS, TMEM59, MRPL53, PCDHB15, EXOSC4, THSD7A, GRK7, ANKK1, VPS16, SPRED2, MKRN1, MS4A2, BZW2,
BCL9, KRTAP3-3, KRT82, CTNND2, SPIN2A, CACNG3, PDE4B, OR51G1, AANAT, OPTC, TMC2, TXNDC8, HSPB7, ACBD3, DNAI4, UBTD1, GATM, ISG20L2, ARL16, ADAMTS18, TAOK3, SLC66A3, ANAPC2, MAGEB10, IQCN,
MCOLN2, OR6C65, SH2B2, OR2T5, ZNF546, RNF10, OR5AN1, CSDC2, ZSCAN1, SPHK2, OR4C12, CLCNKB, OIT3, RASL10A, TMEM88, AGBL5, VEGFA, ATP1A4, TOX4, PLEKHJ1, RAC3, PRAM1, GRK4, XRN1, AIFM3,
PNMA3, ZNF136, OR6C70, ORM1, CLEC11A, PIGF, ZNF768, HPX, RRAGA, STON1, NELL2, MKNK2, RANBP3L, SIX4, SLC24A2, RDH12, DUS1L, EDN1, TNFSF18, SERPINB10, VMA22, ANKRD37, ZNF532, FGF12, INSIG2,
ZNF565, NKPD1, TRPM3, HBG2, CTHRC1, LRIT3, IKBKG, CD5, ALAS2, ST13, RDH13, PPP1R14D, SLA, ABCD2, KLHL27, SETD1B, PCMTD1, IRAG2, MARCHF9, IFT172, ST18, ZSCAN10, CHMP4C, HOXB3, RASGRP4,
KIF2B, ZNF652, ARR3, MYO1C, GBA1, FBXL9P, TCAF1, ERBB3, LMBR1, SCP2, GPR132, SFRP5, MIA3, DBNL, IDH3G, ZNF451, TAF6, PMCHL1, CTDSP2, DOCK3, CYP26C1, RNF113B, ENOX1, RPGRIP1, ENAH,
TPRKB, MRPL55, GABRB3, FLAD1, RIMS3, EFCAB3, AADACL2, GLI1, ADAM17, GPR108, SLC12A7, MEX3D, DNAI2, UBQLN4, KLHL24, NDUFC1, ZNF195, SIRT6, KRT72, SPRY1, ZNF519, SLC67A2, DPPA3, IL4, ASCL4,
MFAP3L, RAB41, PHKG2, TMEM25, KIF3C, PBX3, KIFC2, TLCD1, COG1, PRF1, SCYL3, LGI4, SHB, ZCCHC8, IGLV3-21, NAALADL1, TYR, OR52E4, ZNF625, GDF11, CTSW, CACNG8, GPRC5C, CXCL13, SLC25A10,
GPR174, PRM2, DPY19L4, MARCKSL1, FCRL1, TAF9B, ARMC7, TMPRSS9, TMEM120B, OR4D11, SPIB, MSGN1, DRC10, SUPT6H, EMD, STRN, ZNF267, GLIPR1L2, CD8B, OR10R3P, ZP2, NOC4L, ADAM33, HBP1, SLC45A1,
SEC14L1, EZH2, DGKE, WFDC11, DHX58, TYROBP, ZNF684, HPD, ETNK2, SIGLEC7, G3BP2, CD19, MARK4, OR5K4, LYSMD1, SLC22A11, ZNF582, OR2A1, ULK1, BBC3, TEX261, HSPA1A, TSPAN12, SLC25A41, NDUFB1,
PTPN3, TRIM72, BTBD16, SALL3, PRIM2, CPAMD8, CADM4, NOVA1, BLZF1, OR2L1P, PRKY, GAB1, IGHA1, MIDN, DENND1C, RS1, ASB8, ZNF20, VPS8, DAP3, KCNK13, RAB3C, SLCO1A2, GMIP, ZNF599,
ATP6V0A2, DBX1, PLPP7, BCL7A, CD7, PRRG3, HBB, HS1BP3, CRNKL1, ABCB9, CCDC92, PASK, PROP1, FPGT, ANKRD33, CDC37L1, FYTTD1, ZNF30, PDE6C, CUL7, IL12RB1, TEP1, MTAP, INTS8, BBS1,
FADS2, S100PBP, ICAM3, C3AR1, CCDC83, RALA, TRPV2, APOBEC3B, SLC29A4, CPT2, PSMC4, RAB3IP, SP7, SIRT4, ASB12, DPEP2, B9D1, P2RX1, KLHL14, FBXW2, RNF41, EIPR1, METRNL, ARF5, SULT1A1,
ARID3B, VAMP8, RECQL5, COX7A1, RAD9A, SIDT2, PRDM13, ZNF266, TAS2R3, DNAJC4, NRL, PAGE5, RAB3A, SACK1C, EIF2B4, CCM2, DLG1, ARSH, MEP1B, FBXO11, SLC2A13, DACH2, FAM111A, IGLV3-22, ARMC5,
PPY2P, F2RL3, GIPR, WIPI2, FBXO6, SHTN1, GFRA2, DHPS, RMND5B, THAP5, RHOBTB1, OR52N1, CREB3L2, PAX5, CBS, GATAD1, ATG16L1, PGA5, ACSM2A, ATP6AP1, BRI3, LIPJ, MPO, PSTPIP2, PAGE3,
YJU2B, PIGO, UPB1, CAPN13, F11R, ITIH3, CACNA1B, MRGPRF, TBKBP1, DTX3, PWP2, TNS3, PRPSAP1, LRCH3, FLOT1, VCF2, ZNF672, ELAVL2, NRAP, GLCCI1, PITPNM3, TMEM187, ZNF566, AQP8, PRDM12,
POLR2D, BIVM, KIF22, ZNF43, FNBP1, B3GALNT1, HMG20B, OSM, BSCL2, INHBB, MAPK15, POMGNT1, SCRN3, SYT4, POLD4, ZNF493, SORCS1, OR13C3, KCNK4, SERPINF2, CHRNB3, BCL7C, NLRP8, LMOD3, ZNRF2,
DEFB112, TRIM11, PRL, OCIAD2, KNTC1, KRTAP12-1, CNGB3, LYNX1, FCSK, GOLT1A, ZNF623, PCDHA2, TMEM121B, IGFBP5, TSPAN32, OAS2, ACOT1, CTR9, CLP1, COX6B1, ZNF467, SMARCC2, DUS4L, MLC1, TES,
GCN1, GRWD1, SPAG11B, SECTM1, SPINT3, GNRHR2, GUK1, OVOL1, ARF1, DNAI7, LUC7L2, PPM1G, ASB11, USP6NL, SMG7, PCP2, SNAPC3, RNF121, ZFYVE21, SCRT1, CXCL16, MORC2, IL22, LRRC42, TNF,
DNM3, FCN2, CREB3L4, DMRT1, LFNG, NEU1, ALG6, CNIH4, SCN4A, FBXW5, RSBN1L, FOXP4, PREPL, ZNF100, TUSC1, DHX57, OCM, SPACA3, RNASE13, ZNF683, ZNF92, KRIT1, DLEU7, OR10W1, OPN1MW,
PAK2, CPNE6, TP53INP1, UBE2H, MRGPRX2, PIP4K2C, OR10H5, TRIM48, NDUFA5, SPDEF, ATP5PD, OR5F1, STAP1, PPP1R16A, IFI6, SPIN3, H2BC18, LRRC1, SMTNL2, PRB3, NSUN6, KRTAP6-1, WSB2, MDC1, ACO1,
CCND3, KLF11, FREM1, FNBP1L, FUNDC2, SEM1, PARP10, ATP23, NRN1L, SCG3, DAO, TLCD3B, CARD14, KIR2DL4, OR5AR1, RNF2, THPO, SCAMP4, PNPLA5, SOAT2, ANAPC13, ACTB, PPFIBP2, RAB43, JTB,
GRIA4, CCL28, RRAGC, CD209, USP9Y, RRM1, GABARAPL2, BRSK1, LY6G6D, OR5B21, RPS6KC1, ZNF189, MEOX2, NECTIN4, RHBDF1, PCYT2, GPR152, POLL, PNLIPRP1, MPZL3, MOV10L1, TMEM132C, B3GAT3, TCTN1, TSGA10IP,
FUT1, EPX, TSPAN13, IPO4, ZFP36L2, NR5A1, TMEM131L, CLDN4, DTX2, ZBTB17, DNMT3L, TCTA, SPATA2L, NDOR1, PIAS4, TAF12, ZNF430, ZDHHC24, C1QTNF4, CDYL2, ZNF76, LAIR2, ALDOC, RBMY1J, IL17B,
TAS2R9, EFHD1, SUCLG1, SFT2D2, ZNF146, GYG1, TMC4, OR2L3, USP33, FAM50B, TTLL7, RBMY1D, FA2H, MSRB2

Low expression (906):
GLCE, MBIP, GALNT2, TTC14, CAPZB, IFNAR2, NDFIP1, FASTKD2, NUP54, EPC2, RPL9, ZKSCAN3, HSPA5, DCTD, CMTM6, LRPAP1, ELP3, PSMB4, ACSL3, MORF4L2, GPR15, MTHFD1L, TP53RK, RPL15, PPP2R2A,
DLEU1, MKRN2, FBXO34, CTNNBL1, DHX35, ATG12, STX2, TMEM51, STXBP1, DLX5, RPS15A, LAMP2, PRKRA, PTP4A1, RPP14, SBF1, SLC25A3, CMTM8, IFT52, MGST3, PJA1, ATP2B4, BRD1, HBS1L, ADGRA3,
RPL10A, INTS10, POU4F3, TIMP2, GLS, DNMBP, MT1A, DNM2, PPP3CC, GABBR1, ZDHHC4, ARHGEF3, RPL11, PAK1, MT2A, TBC1D2B, POLR3H, MESD, MAP4K4, PRPS2, ZFYVE9, QSOX1, RBBP6, ANKRD44, RFX2,
PALS2, PRNP, PPWD1, RPL37A, EIF3D, SAMM50, PQBP1, ZRANB1, ZNF75A, MTO1, SENP6, ILF3, IL1RAP, PSMD1, DNAJC6, SH3BP5, YWHAB, ZBED4, WDR44, PCMT1, RDH11, DCTN6, STT3B, SLC6A6, RNF25,
FGFR1OP2, UACA, NCOA5, CRBN, MYC, MPST, PDHB, RAB11FIP5, RPL27, KLF13, CDCA7L, FZD7, NPAS2, AAAS, RPL7, NSD1, UQCRC2, DNTTIP1, PARVA, RNPS1, PCNX2, RPL24, FHL5, IFITM2, TST,
PARP4, PPIB, ECHDC2, RPS2, PLS3, PKD2, RPL29, NEK9, RPL36A, ADD3, MED21, GCNT1, DPYSL2, PDIA5, ITCH, BCLAF1, PPIL4, SERPINB1, RNASEH2C, ZNF549, NCAPH2, EEF1A1, WARS2, DTWD2, TIGD1,
TNKS, SRC, S100A10, RBM3, FARSB, PDHA1, AEBP2, RTP2, KCNAB2, MVP, REEP4, OR6K6, OXTR, FEM1B, FNBP4, GOLGA7, MID1, MT1X, QTRT1, ZBTB2, INPP1, PDSS2, LIFR, CPNE1, RAI14,
TP53, HIC2, FBXO30, STK17B, BSG, STK4, ADARB1, HDDC2, DARS1, EFHD2, CNKSR3, CHRNA5, DOCK1, ATP5MC3, SDF2L1, LAS1L, SDC4, GNAT1, UBE3A, NUP43, CCT7, CRELD2, USP16, USP25, WDR12,
GOPC, PIGL, MARCHF3, AMD1, TRDMT1, BLCAP, ITFG2, CLN8, ATG5, CD83, RPS17, ELK3, SYNJ2, HACD1, CLK1, RPL13, RPL32, DIPK1A, EEF2, UBE2L3, MRPS35, CSK, PDLIM1, TUBGCP6, CYP3A43,
CCND1, MTMR9, CCNDBP1, HCCS, OR2A25, ADPGK, TIGD7, SLC25A26, SDC3, FHL2, MRPL39, RPL9P7, RPL26, PDLIM2, SLC35E4, EDEM1, RAVER2, CKAP2, CCNC, HSPA12A, PPP1R12A, RNASE4, RPL4, ARL4C, IFITM3,
SACM1L, MTX2, ALX1, RPS3, NMT1, SARS2, LANCL2, POLG, MOCS1, SLC4A3, RPS24, NF1, ARHGAP11A, CRKL, NCKAP1, RPS12, CD44, RSL1D1, PNPLA3, ZNF438, PSMB1, SLC25A37, CHMP7, RPL31, MRPS27,
ARL8B, PIM1, TRAP1, SLTM, RBM26, METAP2, RAF1, NDUFA9, SNX10, NDUFA1, MRPL44, RIOK2, TRIB2, TENT4B, TSPAN10, B3GLCT, LYRM4, PRDX4, NONO, CTSB, ETS2, ATP6V1B2, NRIP1, IL10, TOMM34,
GCNT3, DENND2B, GLA, NT5DC3, CPNE2, RCN2, VAX2, NR1I2, RPL34, IRS1, ARSK, ULBP3, EPB41L1, IDH3A, RNGTT, SIPA1L2, TRHR, APIP, THG1L, RPS14, WTAP, OR51M1, LATS1, SEMA4F, SORBS3,
COQ2, GRK3, MT1H, WDR13, RPL39, PTPN9, OR6W1P, CHMP4A, RGS4, PHF3, OMD, TRMT11, ALDH5A1, AIG1, FAM27E3, TXNRD3, HSP90B1, REV3L, SNTG1, ATP11A, HNRNPA1, RPL7A, ATF1, FCHSD1, S100G,
DERL2, MARCHF7, FTSJ1, UQCRC1, NAGPA, ZBTB40, BNIP3L, SNX3, RPL37, DNAJC15, OSBPL3, NPM1, NR0B2, CCR1, RPL35, VGLL2, ILKAP, EID2B, KCNA5, NDUFS3, MGLL, AGPAT5, NAV2, CDYL, PRKCA,
CPT1B, PNOC, PLA2R1, CD320, AFG1L, MCPH1, NDUFS4, BMP1, PRPS1, BRMS1L, LANCL3, DPP8, CCDC59, CYP26B1, UBP1, RAET1L, GMEB1, OR4P4, OR1E2, ARL6IP6, LY6G6E, MANEA, PPFIBP1, RASSF5, ZCCHC9,
VRK1, TCERG1, PEX3, DRG1, ASNSD1, H2BC11, TBC1D22A, CCDC69, PBK, MIF, ZDHHC20, ENDOD1, ADIPOR2, FAM81A, AKAP3, HNF4G, AP4E1, SLCO3A1, DOK1, RBL1, DHX33, UST, NOS1AP, OR52E2, GAPVD1,
MAPK6, AVEN, IKZF5, MIS12, ZNF197, OR4K17, UBE2C, EID1, RETREG1, SPATA12, CCR6, CGRRF1, PTPRU, RPN2, RPS27, SNRPF, DYNLT3, CCDC54, MARS2, EHD3, LRRFIP2, UXT, VPS37A, DPY19L1, UBE2I,
BTN2A2, NPTN, PSMD8, UTP14A, FYB1, PSMD14, MRPL1, COPS2, RBM45, ATP11B, B4GALT6, GPATCH8, ANKH, WWOX, AKAP8, NPY5R, GCNT4, GCNT2, DCPS, SOD1, OR12D2, RPL6, PES1, EIF6, YWHAH,
KLHL30, NUP62CL, BBS2, USP45, PSTK, NR2C2, S100Z, JAGN1, PSMD3, LYAR, RPGR, RAP2C, SERINC3, PMP22, CDCA4, EIF2S1, ENPP4, KPNB1, WNT5B, RGS19, COTL1, TRABD, APCS, ALG12, EIF4B,
RPL18A, CCT4, ARSB, RPL5, MSRA, IREB2, SLC25A27, SACS, GAS2L3, WRN, MRPL46, MSH4, LARP6, RASSF8, ALG1, TMOD3, NDUFAB1, PIGT, ITPRID2, PUM1, EEFSEC, NAPG, TRIM44, KATNA1, CST3,
NSMCE3, ZNF335, OR10A6, MED12L, STX7, TRPC4AP, TMEM43, COQ7, NFKBIZ, LCE1B, ADAT2, ANKRD6, ATF2, USP7, PAPOLA, DGCR8, GNG11, HLA-J, TFEB, PDHX, RBMX2, NHEJ1, FKBP5, CYP20A1, ABCA5,
BCOR, FGFBP2, DTWD1, PSMA4, BRPF1, SH3KBP1, RPS9, TMOD2, HTN3, GRPEL1, RPL36, MEF2A, OR6C76, MFGE8, FXN, SEC63, LTV1, OR2K2, HEY2, ZNF445, AHCY, CCNH, ZC3H7A, GSS, TMEM39A,
DUSP18, TFB1M, EMCN, EEIG2, ZNF662, RBM41, NAB1, PITPNB, SUPT3H, RGL1, EEA1, CAMK2N1, RGS5, TTC8, PXT1, PPP2R2C, COX11, FAM27C, TSPAN3, CDC27, CHD3, CILP, HOXA1, TCEAL8, SLC27A2,
PMAIP1, HTATSF1, MTMR10, MT1F, SLC2A1, XPO7, APOOL, MAPKAP1, SLC25A6, KLHL21, TMEM174, EDEM2, AFG2B, ZNF391, IL23R, ATP5PO, QSOX2, TBCE, LIX1, PKD1, ADHFE1, RFXAP, FBXO7, CMKLR2, GNAZ,
RHOU, VTA1, ZBTB24, ERGIC3, PHF6, MRPL42, LGALS3BP, OR4A16, NMT2, FCGR2A, PLXNA2, RPS8, CDC40, SF3B3, CNOT7, HPRT1, MTFMT, DCAF1, NCOA4, CCAR1, APPL1, PARN, LYST, AP3B1, IL17RD,
USP8, ALDH1B1, TBL3, TNRC6A, RPS3A, RMND1, SF3B5, DUSP14, SRGAP3, HACL1, TLCD5, GTPBP8, SLC22A15, ARPC1B, MAN2A1, ARHGAP26, EML1, MBNL2, SLCO4A1, FST, UTP15, TGS1, FBL, CHD1, OR8H3,
OAT, FBLN1, ST3GAL3, TELO2, PLK1, ACACB, MERTK, DNAJC11, CKAP5, HESX1, PDIA3, CCDC89, FANCB, ESCO2, CENPK, CHSY1, NUP58, KIF23, EFTUD2, RPL22, PDE6D, ARHGEF10, ADIPOQ, GAPDH, SFRP4,
EYA3, CRLF3, CYB5R4, MDN1, CXCL3, TUBE1, ACBD6, MIX23, NDUFA12, PPARG, ADA, MAP3K7, RPS7, CDCA7, ANKRD36, RAPGEF4, ATP6V0D2, STK32C, MORF4, ACSL4, CCL20, TRAF3, SLC29A3, CTSA, ASF1A,
TIMD4, CACHD1, ZC3H14, LYSMD3, LGMN, PTS, PCM1, SNX9, STARD13, POLR2F, CAPN7, ZBTB1, DEPDC1B, PRELID3A, RTL6, SMS, FLT3, GPR55, FDFT1, STAT5B, TMEM53, CTNNB1, CMTM7, MAGI2, MTRR,
CA2, SPSB4, RNF6, SHROOM1, LEPR, ASPHD1, ALG14, CST9, ANP32CP, NFE2L2, ZFHX4, UBE4B, ANTXR1, DPPA4, SUV39H1, RPL22L1, PTPMT1, TCP1, IL36R, FBXL3, CCDC141, ITSN1, NPFF, ATP6V1B1, FRY,
FARP2, JAZF1, THUMPD1, CAMK1D, LIF, CLIP2, FZD2, SEPTIN2, MRPL22, SESN3, SEC23A, MPP4, HSD17B11, TMEM190, E4F1, RPS15, DELE1, FBXL13, GPR176, KHDRBS3, GABRG2, RNF26, CHD2, RAD18, GAS6,
HPGD, GPM6A, MARVELD1, MYOT, TMT1B, BCL2, H2BC3, HSPE1, ERBIN, PLAAT1, TMEM45A, IGFBP4, POLR3G, SYNE1, LETM2, TGFA, NAP1L1, ERCC4, EIF2AK4, KIAA0319, YARS2, LAMB3, DYNC1I2, TOE1, OGFRL1,
PRDM11, ZNF655, SLC39A14, RBM44, ZNF592, SKI, EPYC, NKRF, INPP4A, GARIN4, VIM, TNFRSF11A, HUNK, STXBP5, IQGAP1, ENPP5, SLPI, DENND2C, EPHB1, PLEKHA1, OFD1, REEP1, NUP93, PTGER2, ELK1,
GPNMB, SYTL2, B2M, ARHGAP24, CARD10, MAN1A1, NR2F1, SHPRH, CAST, NCOA6, TUBA1A, LAMA3, TRPC1, GSDME, SRFBP1, PRPF39, ADAM32, SMAP1, SYNPO, DUSP19, GMDS, CCDC88A, ADGRB2, OR8K1, HLA-F,
ZNF488, ACOT11, ZDHHC2, SMARCA1, RPUSD1, ASRGL1, CA13, SMOX, STING1, CAPG, EIF1AX, HPSE, KLF15, SIM1, DAPK1, FSCN3, LRAT, CADM1, ATP6V0A4, DOCK8, CD109, SATB2, BIRC2, FAM89A, PSMD6,
CPM, SERPINE2, AHI1, TIMP3, TM4SF19, B3GNT5
